Set: PMC7673140-41467 2020 19575 MOESM4 ESM.xlsx-Data S1a-List Of 751 Commonly Down-Regulated Genes Log2FC -0 58 In LV-shGLI1 And LV-shSOX2 Cells FDR 0 1
Species: Homo sapiens
Database: Enrichr library Rummagene signatures
Study: PMC7673140
Set type: gene sets mined from supplementary tables of open-access papers
Resource: https://rummagene.com/

Labelled down (474):
TTC39B, GLIS1, ABCG4, APOBEC3H, NOL4L, IFITM1, ULBP3, PCDH18, KLRC4-KLRK1, STON1-GTF2A1L, SIDT1, RHEBL1, NPY5R, PLAC1, COLEC12, PHACTR3, GPRC5A, CARD14, DPP4, SLC16A7, PROCR, HILPDA, PIF1, SLC6A6, GJB2,
GPR37, STEAP2, ROR2, EFHC1, COX6B2, ASIC1, CYP2S1, ARSA, SPAG4, PRELID2, LAMA3, TIMP3, LPL, PTX3, CMKLR2, SLC25A27, HES5, PRSS12, SLC16A2, ANXA4, LAMB1, STAT4, RLN1, STAB2, CCDC74A,
SLC7A3, CNTNAP1, SDC1, GPM6A, LMF1, MISP3, JAM2, C1QL4, CLDN7, HOPX, BIRC3, GRID2IP, MARCHF1, CORO2A, SNCB, SLC26A4, GALNT3, PVRIG, AMN1, ZC3H6, DHDH, MAT1A, MCOLN2, KCNQ4, AMY1A,
MANBA, BCHE, PTGIS, CCDC110, PCED1A, HSD17B7, ST8SIA4, RIN2, MPP3, SGCZ, TMEM141, FSTL5, ULBP2, SNCG, FBXO36, OLFML2A, GABBR1, DCST1, GIPR, MTLN, PPFIA4, MRO, POLR2M, MAPK15, PPM1J,
RIBC2, PLXNB1, MST1R, PDE1A, MSMO1, TMEM231, TRIM50, MPZ, ACOT9, TMEM255A, SULT2B1, KLHL41, SAPCD1, TMEM150C, SCART1, CCR10, LRP2, APOBEC3D, TMEM120A, SOWAHD, TTLL3, CD37, HES2, GALNT6, QRFPR,
TBX6, GDPD3, AMT, KYAT1, PRR16, SPARC, APOC1, TRIM6, ABCA2, IL12A, KLRK1, ERLIN1, FAM131C, RAB26, RDH12, STARD4, OTOG, NRN1, LRRC63, LYPD3, ZNF483, BSPRY, PLD1, IGFBPL1, IFITM3,
VCAN, ENPP3, EMP3, L3MBTL1, HFM1, CORO6, CHST6, RCOR2, SLC75A1, DBNDD2, JAK3, PLEKHH2, TAFAZZIN, MRC2, TMEM74, IL15RA, SLC13A4, ITGA2B, ENPP5, PTGES, MYO15B, ZBTB16, KLHL17, RAMP2, GCNT1,
WNT11, FAHD2A, IQSEC3, GPNMB, GPR155, TMEM100, SQOR, FREM1, CHST9, NIPSNAP1, TMEM87B, TMEM107, TIA1, AMY1B, MATN3, CDH7, PCOLCE, SOSTDC1, CHST5, ST3GAL1, KIFC2, TUBA4A, CFAP210, TMEM229B, EFEMP2,
PLP1, ROBO3, DHCR7, NFATC4, OXGR1, GALNT12, AMY2A, ODAD1, PRKAB2, RPL22L1, SPOCK3, MYT1, SPOCD1, NIM1K, SEMA3E, PLAU, PPIA, APOBEC3G, RLN2, C3, CREB3L1, SEMA4A, IFI30, CLPSL2, KREMEN2,
GPRIN3, CDK5RAP3, MEGF6, NEK5, TMBIM1, SLC2A4, ANO5, S1PR1, APOBEC3B, COL2A1, TRERF1, ADAMTS6, EEF1AKMT3, ADRB1, FOXH1, DPM3, RNF122, CPT1C, NRTN, FCGRT, BOLA1, ATG16L2, KLK8, ALS2CL, FBXO24,
XKRX, BRINP3, GLDN, NMRK1, TMCO6, MLC1, LRRC75B, TMEM25, CD8A, FOXF1, CYP2E1, PLXDC1, PTPRZ1, MGAT3, TSPAN2, SPINT2, HAGHL, METTL27, TSPO, PLA2G6, PPP1R35, CCNO, TMEM144, BAALC, VWDE,
CCDC61, DNM1, ABCG2, ATP1B2, ZP3, RPL3L, ADPRM, PKIB, ACBD4, GLRX, ADAMTS1, IFIT1, KCNE2, HES7, UGT3A1, CSRNP3, PDGFA, CACNB1, SEMA3D, PHLDB2, COL27A1, PDGFRB, INTS6L, MPP7, CTSO,
CRACR2B, HSPG2, PABPC1L, GLIS3, MAN2C1, NDNF, GCNT2, RASSF4, NOXRED1, GPAT3, PROCA1, ABCG1, NCALD, GDPD1, MYB, FOXL1, MTMR11, FAM227A, CHAD, RENBP, GRAMD1C, GPC2, AHNAK, NEIL1, AMPD3,
FAHD2B, AMY2B, SEMA3F, BPHL, PGGHG, EGFL7, GRB14, ELL3, GSTM4, FKBP7, AMY1C, RBM43, TMPRSS13, S1PR5, TMEM169, HSF4, SELENBP1, RCN3, RAB30, MSH5, WNT8B, SPINK2, TMC6, SAMD13, MAGI2,
CFHR3, MYOM2, RILP, LUM, KCNIP2, SDK2, ABCB4, SHISA2, SDHAF4, LDLRAD2, GCOM1, RHPN1, LRATD2, COL13A1, DDIT4L, FEZ1, KCNJ4, PI15, PGF, USP44, MPZL2, ABRAXAS1, SLCO4C1, CSMD3, INSM1,
ETNPPL, NPY1R, AP1G2, LYPD6B, CLEC4F, CRYBG2, CRABP2, ICAM5, LPCAT4, DEPP1, TFPI, STON1, EXOC1L, TRIM7, SLC22A15, AK7, BTBD8, ZNF692, SEMA3A, CPT1B, TRIM66, QPCTL, LITAF, SNTG2, ARHGEF6,
EML2, SLC19A3, APOBEC3F, KCND2, AGTR1, LMO3, SYNPO, PILRB, IL6R, SCRN2, DMKN, SMTNL2, SRPX, IKZF3, PAPSS2, NOXA1, LYRM9, CCDC78, SHANK2, ADRB2, SECTM1, ADAMTSL4, A1BG, PLSCR3, ATP6V1B1,
NMUR1, VAMP8, P2RX2, CRIP3, RAB3D, FRY, MMP11, CCDC74B, CRYL1, LRRC17, ICAM4, ZDHHC11B, SLC39A10, KCTD19, CEP126, KCNJ3, SCUBE3, IFIT1B, CD70, NRBP2, SLC13A3, SERPINF1, GJA1, CHRD, TRIM34,
ZDHHC11, SULF1, ULBP1, CDH1, CFHR4, COL5A2, UGT3A2, DAAM1, ALKAL1, ITGB3, DAPK2, RASGRP2, SNCAIP, PLA2G4A, OVGP1, CAPRIN2, UGCG, ZIC3, INSIG1, DNAJA3, MYZAP, TBX19, SPACA6, PRRT4
